# sister chromatid nondisjunction at meiosis II

Organism: Schizosaccharomyces pombe
Source: PomBase single-locus phenotype annotations

A cellular process phenotype in which sister chromatids are not segregated equally to the two spindle poles in the second meiotic nuclear division.

Genes whose perturbation gives this phenotype (12):
- hta2 (histone H2A beta): hta2-K119E (amino_acid_mutation, Not assayed or wild type, microscopy) PMID:29769606; hta2-K119D (amino_acid_mutation, Not assayed or wild type, microscopy) PMID:29769606; hta2-S121A (amino_acid_mutation, Not assayed or wild type, microscopy) PMID:29769606
- rec8 (meiotic cohesin complex kleisin subunit Rec8): rec8delta (deletion, microscopy) PMID:10440376
- hta1 (histone H2A alpha): hta1-S121A (amino_acid_mutation, Not assayed or wild type, microscopy) PMID:29769606; hta1-K119E (amino_acid_mutation, Not assayed or wild type, microscopy) PMID:29769606
- tht1 (nuclear membrane protein Tht1): tht1delta (deletion, microscopy) PMID:36650056
- mde4 (microtubule-site clamp monopolin complex subunit Mde4): mde4delta (deletion, microscopy) PMID:17627824
- akr1 (palmitoyltransferase Akr1): akr1delta (deletion, microscopy) PMID:36650056
- bub1 (protein kinase Bub1): bub1-KD (amino_acid_mutation, Not assayed or wild type, microscopy) PMID:19965387
- sey1 (GTP-binding protein Sey1): sey1delta (deletion, microscopy) PMID:36650056
- swi6 (heterochromatin (HP1) family chromodomain protein Swi6): swi6delta (deletion, microscopy) PMID:18716626
- par1 (serine/threonine protein phosphatase PP2A regulatory subunit B-56 Par1): par1delta (deletion, microscopy) PMID:16541025
- csm1 (microtubule-site clamp monopolin complex subunit Csm1/Pcs1): csm1delta (deletion, microscopy) PMID:12689592; csm1delta (deletion, microscopy) PMID:17627824
- sgo1 (shugoshin Sgo1): sgo1delta (deletion, microscopy) PMID:16169489; sgo1delta (deletion, microscopy) PMID:18716626; sgo1delta (deletion, microscopy) PMID:16541025; 1 more

Further genes annotated to more specific terms (7):
mph1, rec12, bub3, rec7, moa1, rec11, ark1

Identifier: FYPO:0003182
Synonyms: abnormal chromosome disjunction during meiosis II; abnormal meiotic sister chromatid disjunction; nondisjunction at meiosis II; nondisjunction of sister chromatids in meiosis II; unequal meiotic chromosome segregation during meiosis II; unequal meiotic sister chromatid segregation in meiosis II
Parent terms: is a unequal meiotic chromosome segregation; is a abnormal meiotic sister chromatid segregation
Child terms with annotated genes: sister kinetochore dissociation in meiotic metaphase I, normal chromosome segregation in meiosis I, and sister chromatid non-disjunction in meiosis II (10)
